Organism: Homo sapiens
Source: Harmonizome dataset Pathway Commons Protein-Protein Interactions
Set type: interacting protein
Association: protein-protein associations from low-throughput or high-throughput protein-protein interaction data
Measurement: association by data aggregation

Genes (1440):
BLM, SLC7A5, TMC1, PSMD3, DHX30, CTSA, COX6C, TUBA1C, NIPSNAP2, RPS2, CDSN, RPS23, EXOC2, ZNF638, NDUFAF3, TMX1, CDC16, TMED1, EIF4A3, SLC25A3, MORF4L2, MLKL, LRRC47, ABCF3, GCDH,
CDC73, EED, MPP2, PRKCI, ZSWIM9, UBR2, RBM28, TTBK2, NEDD4, RPL10L, AGO2, ATR, MAGED1, NCOR2, EPHX1, BAZ1A, RFC1, LRRC59, MRPL38, IGF2BP3, RO60, FANCI, FBL, ACAT1, KPNA1,
MAGEA6, RPS20, RAD23A, TUBA3E, ELP1, GTF3C4, BUB3, ATP5F1D, MRPS28, DYNC1LI2, SRSF11, TUBA1B, CNOT1, ANP32B, FMR1, YWHAZ, RRP12, IGF2BP2, KRT1, H2AC4, PSMD2, ACOT8, ARG1, SLC2A1, HSPBP1,
ANP32A, DSP, TUBB2A, UBR4, HIGD1A, KRT14, HDAC2, SLIT2, API5, DHX9, DDX24, IRGQ, KARS1, ATG3, RPL8, MYO1D, PSMD11, HSPA1B, NSF, DDX17, ARCN1, PDCD6IP, CCT3, RPL27, GIGYF1,
STAT2, CLPB, RBMX, MSH6, PSMD1, KHSRP, PHB2, SPTAN1, RPS19, SEC24C, ANK2, SPTLC1, CPSF7, TUBB2B, BCL2L2-PABPN1, MYH14, GABARAPL2, CRNN, NDUFA13, SMARCA4, C1QBP, TTK, RARS1, TMLHE, SMC4,
DDX46, KDM1A, SNRPF, RANBP6, PAK4, MYH13, EIF2S3, ZC3H18, SLC1A5, RPL18A, CSK, COX11, RFC5, SLC25A19, UQCRC1, EPRS1, SERPINB3, HNRNPA3, SMCHD1, MAGED2, HNRNPA1, RNGTT, HUWE1, KRT13, PICALM,
RAB11A, VDAC2, NACC1, DOK7, ARFGEF2, RPL28, ZRANB2, BUB1, DNAJB6, UBA5, NOM1, AHNAK, HLTF, DEPDC7, YTHDC2, TAF15, MYL12A, S100A11, SRSF10, MAP2K2, RSL1D1, GM2A, TSLIG3A, MARS1, RACK1,
UFL1, SUMO2, TNPO2, TUT4, RUVBL2, RBM10, SND1, GPC4, BABAM1, NUP37, CTNNA1, ERP44, GSPT1, ANXA7, HIRA, MICU2, SERBP1, NUP155, PSMC3, MYH4, CDK3, UBR5, PDXK, RPS25, SQOR,
G3BP1, FHOD1, GID8, KEAP1, SACM1L, NELFCD, ALG1, SCAMP3, IPO7, GNB3, GANAB, IGF2BP1, MCM7, FAU, DRG1, EP300, SLC16A1, HBA2, PPP1CA, MRE11, KRT71, UNC80, NCOA3, TRA2A, RBM4B,
RPS27L, ATG4B, TRIP12, POM121, AKAP8L, IFIH1, H2BC13, HSPA4L, PELO, DIP2B, STAG1, RPS4X, KRT73, RPL23A, RPS11, TIMM13, KIF2C, HADHB, EXOC1, CDC45, VSIG8, CKAP5, CHD1L, USP7, TCP1,
SRPX, GATAD2B, ENO1, NR2F2, NDUFA8, INTS1, DIAPH3, FLG2, DGAT2L7P, NOMO3, FBXW8, MAD2L1, RPS14, RPS27, RAB11FIP5, TXN, PSMB3, HNRNPF, DAZAP1, ZNF512B, RPL27A, EIF3E, TOP1, PTCD3, PUF60,
HNRNPH3, IDH3G, PSME4, UBB, FAM162A, ATP5F1C, EIF3F, ZFR, PPP6R3, HDAC1, KPNA2, MAP1B, DAP3, DUT, TUBB4A, TAGLN2, RANBP9, NELFB, CIAO1, MIDEAS, WWP2, CCT6A, WIZ, CLTC, EWSR1,
GULP1, LRRC15, ELOC, YME1L1, DDX1, IK, SLC25A4, CWC15, DYNC1H1, JUP, ALYREF, HSP90B1, FAR1, TMF1, DNAJA4, RFC2, SEC23A, CHD3, EP400, GPI, SRSF7, CEP97, DDB1, DDX6, ENAH,
MSH3, EEFSEC, RGPD4, BICD1, YBX1, TUFM, FUS, S100A9, RPL10A, POLR1E, BORA, MICOS13, MVP, HIP1R, COPS3, DDX20, HSPH1, GATAD2A, PSMA1, RPS3, DNAJA1, DDX41, EIF4ENIF1, AP1B1, NAP1L1,
IQGAP1, PAXIP1, BYSL, NDUFS2, SMARCA2, IPO4, RBM15, SET, PPP2R5E, EIF3CL, GEMIN4, RAD21, KRT77, SRSF6, GSDME, LPL, LMAN2, ORC3, TRAFD1, POLDIP2, PSMC4, AURKA, HSP90AA2P, NOP2, RPS15A,
THOC1, HELLS, LIMA1, RBBP7, HACL2, C3, RNH1, POLR3C, G3BP2, EIF2S1, SF3B2, ATP5PF, FYTTD1, DBN1, EIF2AK2, HSPA7, GSTK1, RIOK1, CDK9, TOP2A, POLR2A, ATRX, KRT2, TCEAL2, ESR1,
TAF12, SNRPD1, TIA1, KRT6B, MOV10, EIF3M, CCT5, SSB, PTRH2, FIP1L1, AP1G1, WDR33, PKN2, ZNF326, CTPS1, CKB, STUB1, SMARCD1, ERH, TAOK1, WDR77, ANKFY1, SMARCC2, BTN1A1, BZW1,
RPL3, SMARCA5, FAM151B, ARL8A, SRSF3, MAP2K7, IQGAP3, WNK4, H4C6, TOMM22, ABHD12, CALM1, HSPD1, S100A8, CAPG, ACTL6A, MYO9A, DOCK2, ANKRD52, ACSM2B, STAU1, ZC3HAV1, SSR1, KRT5, TMEM160,
YWHAB, SAV1, UBE2M, ATM, AFG2A, RING1, ARAP1, NOC3L, DNAJB1, LARS1, MAP2K3, WAPL, AGK, GTPBP4, CCT7, NRIP1, ILF3, LAMP1, BCR, CEP250, PSMA7, SRRM1, PARS2, EIF3A, CHCHD3,
BCLAF1, NUP93, HSPB1, CLP1, BRIX1, SETX, RPL34, GTF3C1, BSG, PPRC1, LIN7A, HNRNPL, PIP, EEF1A1, SNW1, DDX50, PSMC5, SEH1L, ADRM1, RBBP5, CCDC85C, ANKRD28, PACS1, STBD1, EIF2S2,
LMNA, PPP3CB, RBM4, PPP6R2, EEF1B2, RAB1B, MLLT11, RPS6, SEPTIN9, P4HB, EFTUD2, RPL26, SURF6, NUP133, ILF2, TRAP1, KIF11, RPL13, SSR4, EIF3B, USP9X, ATP2A2, MTPN, DDX19A, FTO,
CDK12, IDH3A, TGM3, NCAPH, HASPIN, EIF3I, SFXN1, CPNE3, ATP5MG, PRDX6, NUF2, PRPF38B, EXOSC6, EXOC4, H2BC12L, UQCRC2, KHDRBS1, CUL1, HSPA1L, SNRPA, XRN2, UBE2O, SNRNP200, TIMM10, CPSF4,
RAB7A, MRPS23, SSR3, SRSF2, SKP1, STK3, HSD17B10, COX5A, GTF3C5, SHROOM3, HSPA6, CCDC124, DDOST, TLN1, WDR62, DIDO1, U2SURP, YY1, PELP1, YBEY, SNRPB2, PPP1CB, LANCL1, DCTN2, CPSF3,
TMED10, ATP5PB, ERLIN2, ELAVL1, OXSR1, RPLP2, EBNA1BP2, NDC80, RNF2, HAX1, KIF4A, CDKN2AIP, RPL4, RPL32, MRPS34, CDC5L, ATP5F1B, OBSL1, STRAP, TRMT61B, KRT76, SLC25A1, SLC25A6, STAT3, KRT85,
EHD4, MOGS, ZNG1F, TIMM23, ACTR2, RPS18, COPS5, SPOUT1, NUP88, TMEM33, RPL23, MYLK2, RTRAF, PCBP2, RPP30, RPS10, AGO3, ANKRD44, RPL6, PKP3, YBX3, EIF4EBP3, TCEAL1, KYAT3, USP34,
MCCC2, TTC1, HSPA8, DNAJA3, PSMC1, UBA52, DDX21, UCHL5, MRPS35, DYNLL1, DDX42, U2AF2, FUBP1, SF3A3, OLA1, CCDC47, DNAJB11, SMARCE1, TMED7, XPOT, SIRT7, SLC25A13, MRPS9, DDX39B, CHEK1,
RAD18, COX4I1, SUCLG1, PPIA, SERPINH1, SEC61A1, UBE2S, TUBB1, DIMT1, SRP19, TARS2, PHGDH, FASN, AQR, HDLBP, RPAP2, SARS2, XRN1, CHD4, KIFBP, NSUN5, VIM, H1-10, TWF1, SEMG2,
TARDBP, MLF2, ADNP, AHSA1, TIAL1, KRT9, MDN1, RPS3A, RCBTB1, PSMD6, SLC25A12, CHP1, DEDD, LRRC40, PSMD13, MKI67, FEN1, CNTRL, OAT, WDCP, RACGAP1, GPC6, KRT35, CHTF18, TUBGCP2,
DSG4, NDUFAF4, KRT6A, RANBP2, TRIM28, KMT2D, RPLP1, FERMT1, RPL35, CDC27, HNRNPU, SEC23B, SHOC2, UBE2Q1, STK4, HACD3, DCTPP1, UPF2, PSMA3, WDR5, PDIA3, SDF4, SKIC8, SRSF1, DHX36,
MARK2, GAPDH, RBBP4, ELOB, RIF1, CSE1L, RAB14, RPL14, KRT80, DNM2, RPN1, TRIM21, HNRNPCL1, DDA1, PCF11, AIFM1, KIF27, TM9SF2, AUP1, METTL13, TRRAP, GSN, SRP68, SDF2L1, TRIP13,
RAE1, LGALS3BP, NUCLEOLIN, PSMA5, ACTR1A, DARS1, AAMP, KRT3, CHERP, TUBB, MLH1, DHRS7B, POLR1C, PRKDC, ARHGEF1, ATXN2L, FOXK2, RPL7, ZNF121, PPP2CA, GRWD1, RPN2, BTAF1, KPNB1, SLC25A5,
SNRPD3, AASS, KRTCAP2, EIF3G, UBE3C, MICU1, COPB1, HSPA12A, LDLRAP1, LMAN1, PSMD4, PSMA2, H1-3, TWNK, CARM1, TIMM50, SEPTIN7, PRPF19, NEK9, CEPT1, ALDH3A2, SMN2, MBD3, PFKM, EXOSC4,
HSPE1, PLOD3, DHX8, BRF1, SYNGR1, NUP153, DDX3X, HSPA9, DIAPH1, FAF2, TUBG1, ASS1, INTS12, DDX19B, ETV6, SYNJ2BP, TUBA4A, PRDX3, SARS1, BUB1B, PTHLH, CMAS, KRT82, ATP5PO, TMPO,
SART3, TSR2, LAMB1, PTBP1, SDHA, PI4KA, UBR3, HSD17B12, PSMD12, LYPLAL1, LETM1, PURB, FBXW7, PFKP, RPL36AL, AFG3L2, CHD7, DNAJC13, CPSF6, GFAP, IMMT, MYH7B, ESYT2, GABARAP, TRUB1,
TUBB6, TNS2, RPL31, PRMT1, RPS9, ENO2, INTS13, ESR2, MRPL17, PGGT1B, RALY, LLGL1, PCBD1, HNRNPD, RPL13A, HNRNPUL1, RPS8, TICAM2, SMAD6, ARHGEF2, PPP2R1B, NEFM, RAB21, PCBP1, HTT,
DAD1, SF3B1, SLC25A11, RFT1, NKRF, ALB, CAPZB, SENP3, RHBDD2, NOP56, MIF, SYNCRIP, XPO5, RPS17, ETF1, CEP78, ANLN, DDX52, PABPC1, RUVBL1, PLK1, INA, CTTN, DNAJC11, CFL1,
STRBP, DPM1, WBP2, CCT4, VAMP3, DDX39A, MAPKAP1, TUBB3, RPL10, RBM17, PPP2CB, ZFP91, HSP90AA1, GNA14, NAP1L4, ROCK2, SRP54, EXOC7, MYO1C, CDIPT, COPA, SNRNP70, SLC39A7, HSP90AB1, SMC1A,
RPS6KA4, POLR2C, DMAP1, VAPA, HEATR1, PARVB, CAD, BLOC1S5, ATP6V1G2, DDX5, SCYL2, NBN, ZNF281, HSPA4, RIMS2, SNRPE, HNRNPA2B1, RPL30, H2BC21, MYH7, COPG1, NIPBL, LRWD1, USP39, NR2C2,
RPSA, ATG7, WDR18, RRP1B, NDUFS3, GUCY2F, ERCC3, EPS8L2, PGRMC1, SMARCC1, TNRC6B, EIF3H, ENPP1, HNRNPM, IDH3B, PURA, CHCHD6, MYO9B, SNRPC, RPLP0, RPTN, CDC23, KDELR2, EMILIN3, LAGE3,
ATP5MK, ANXA1, PNKD, COIL, WWP1, FAF1, LRPPRC, MYC, KRT33B, C18orf32, SLC3A2, U2AF1, DCTN1, OSBPL6, STK31, WDR6, TAF9, RPS24, DOK1, VASP, SCO2, MSH2, AGO1, GARS1, RPS16,
TUBA1A, CGN, DHRS7, MTA2, NEFH, INTS3, FAM186B, NCAPD2, SEC22B, TMED2, YAE1, EPAS1, CHCHD2, DNAJC10, USP11, UBE2N, KRT4, PLEC, PDIA6, GCC2, RBM14, PFN1, MAX, CCN1, PABPN1,
NFKB1, PKM, CDC37, NPM1, OSGEP, SSBP1, SEC61B, SNRNP40, RPL18, P4HA1, CYB5R3, SNRPG, EPPK1, TBP, AAK1, PSMA4, POLR2E, ETFA, PFN2, NUDT21, CHTOP, CSTF3, PARVA, XPO6, IRAK1,
MGME1, MYBBP1A, RPL21, RPS6KB2, NDUFS1, NIBAN2, ABHD10, VAT1, XRCC5, TFG, PPP1CC, MTHFD2, PCYOX1, MTA1, CLTA, LUC7L2, SLC25A10, PNN, PIK3R4, AZGP1, LARP1, PBRM1, MAD1L1, EIF2A, ARF5,
DHX15, CSNK2A2, AKAP8, MED1, RPS28, SF3B3, CSTA, NQO2, PTPN23, FXR2, GTF3C2, BRD8, VPS33B, TFRC, PSMB5, THRAP3, ILK, STIP1, MLLT1, PRPF8, PPP2R5C, CAND1, IPO13, PABPC4, EEF1A2,
DPF2, TOX4, RPL35A, MYH10, NONO, DDX23, SLC25A22, RAF1, MORF4L1, FTSJ3, KPNA4, LYAR, KRT24, PUM2, RPL11, MDH2, RPL19, CLPX, GCN1, ARF4, PLRG1, CCT8, PTPN14, PRDX4, RAB5C,
UBE2C, SKIC3, LIMS1, HLA-H, MYH9, PRKAG1, PHB1, RAD50, HTATSF1, PTGES2, LAS1L, PSMC2, SUPT4H1, COPG2, PARP4, TMEM205, KTI12, SRPRB, KANK2, VPS41, SUPV3L1, TTC21B, HYOU1, RCOR1, PGRMC2,
RAD54L2, PSMB4, SFPQ, SLC25A33, BCAS2, RBM45, ATG16L1, HNRNPR, HBS1L, HNRNPH2, SUGT1, KRT6C, PDLIM7, TNPO3, NIPSNAP1, MED4, CLTCL1, NCBP1, SLC25A18, CPSF2, GLUD1, RTCB, ALDH18A1, NDUFS7, PLOD1,
RRP1, CCNT1, ATXN10, EMD, CKAP4, SMC2, HNRNPH1, STOML2, SLC37A4, GTF2I, IRS4, GTF3C6, PRDX2, ST13, TRIM11, BCL7C, ATP5MF, ATP5F1A, IARS1, H1-2, BZW2, TMED9, MED17, RCN2, KRT31,
YWHAQ, VCP, EIF3L, NUP210, CUL3, TBL1XR1, SNRPD2, RPL15, XRCC6, MYO5C, TTC27, SQSTM1, SRSF5, DLST, COPB2, EHD1, CPT1A, EIF5B, ATP5PD, NUDT1, TUBB4B, LACTB, CLPP, NEBL, NSUN4,
TMEM109, EXOSC3, SF3B4, CSNK2B, NAT10, DEDD2, SPTBN2, DSG1, STT3A, FABP3, LONP1, NFIC, RBM34, RPS7, HNRNPAB, ORC2, NDUFA5, NASP, KRT75, SMARCAD1, SMARCB1, NOLC1, MYO15B, XPO1, POLD1,
PRPH, POLE, NCAPG, SMURF2, DOCK1, PEBP1, PSMB1, EEF2, PAK1, RPS12, HNRNPDL, SYMPK, CPSF1, DHCR7, SV2A, PPT1, SPAG9, RPL7A, MAMDC2, CPT2, PAICS, KRT78, CSNK2A1, GNL3, IPO9,
BAX, ATP1B3, EXOC3, SPTBN1, CYB5B, PPP6C, UBC, MAIP1, MATR3, ACTA2, DNAJC7, THOC2, GLG1, ABCF1, RPL22, ARID1A, BAG2, EIF4A1, FNTA, STAT1, H2BC15, RAB10, HNRNPK, RPS13, DNAJA2,
TGM1, ACIN1, AGL, VRK1, SF3A1, RPS5, TUBGCP3, TIMMDC1, EXOC5, TSG101, SLC25A21, DCAF1, SNRPB, ACTBL2, RPL36, RFC4, UBL4A, HNRNPA0, CLN6, EPS15L1, TRIM45, MRPS15, HM13, SRSF4, SRRM2,
RAB6A, NUDC, BICD2, IPO5, RPL5, VDAC1, ZMPSTE24, RPL24, EIF4G2, FANCD2, CCNB1, PRDX1, APBB1IP, CCT2, ALDH1B1, CDK1, COPS6, CDC42EP1, PYGL, BCAP31, DNM1L, ECPAS, RANBP1, M6PR, PRPF40A,
SLX4IP, MMS19, POLR2B, EPDR1, TECR, NR2F6, ITCH, PAIP2, MRPS22, MRPL12, COX17, RBM39, HADHA, TSR1, IQGAP2, PWP1, KIF21A, HNRNPC, TP53, PRPF6, UNC45A, AURKB, SRP72, RPL29, PSMC6,
ABCB7, DHX57, ARNT, PSPC1, PDCD6, TOMM70, HSPA5, GSTP1, KRT10, FKBP8, CAPZA1, MAT2A, ACTB, IMPDH2, RPS26, TRMT1L, COXFA4, USP48, OSBPL8, POGZ, CANX, PCNA, ATP1A1, DYNC1LI1, SNUPN,
VMAC, SMC3, MYL6, TBC1D2B, FOXK1, NBR1, ARL1, POLR2H, EEF1G, RFC3, LZTR1, SNRNP27, DOK6, EXOSC10, RBMXL2, UBN1, SEC31B, H2AJ, KRT16, AFG2B, NUP205, PKP1, UPF1, RPL17, CALR,
PCMT1, SART1, CHD8, AP3B1, YWHAE, ANAPC1, BAIAP2L1, PPP2R1A, CTNND1, PARP1, RPL12, ASPH, RANGAP1, THOC6, NCOR1

Gene list: GTF3C3
general transcription factor IIIC, polypeptide 3, 102kDa. The protein encoded by this gene is part of the TFIIIC2 complex, which binds to the promoters of small nuclear and cytoplasmic RNA genes in order to recruit RNA polymerase III. The TFIIIC2 complex is composed of six subunits. Two transcript variants encoding different isoforms have been found for this gene. [provided by RefSeq, Oct 2011] (NCBI Entrez Gene Database, 9330)
Link: http://www.ncbi.nlm.nih.gov/gene/9330
